19893992-Table1
Homo sapiens, Harmonizome dataset GeneSigDB Published Gene Signatures

Study: PMID:19893992
Link: http://genesigdb.org/genesigdb/signaturedetail.jsp?signatureId=19893992-Table1
Set type: PubMedID
Association: gene-PubMedID associations by PubMedID of publication reporting gene signature
Measurement: association by data aggregation

Genes (56):
AKR1C4 ALS2 AUH CAMK2G CHSY1 CREBBP CS DAAM1 DOT1L FN3K FZR1 GAD2 GALNT15 GALNT18 GALNTL5 GFUS GLCE GRM1 HEXB HPSE2 HSD17B4 IFNAR1 IKBKB IL3 IL3RA
ITGAV MAN1C1 MCCC2 MTHFD1L NANS NDST1 NDST3 NEFM NMNAT1 NT5C PHKG1 PLCE1 PMM1 POLR1H PPP3CA PRDX6 PRKAR1B PSEN1 RBX1 SETD7 SIRT2 SLC8A1 SOAT1 SPAM1 SSR4
TBK1 TCF7 TICAM2 TNFRSF10A TRHR WNT10B
